microRNA set: chr12 2538548 2561729
Species: Gallus gallus
Database: miEAA, miRBase Cluster precursor

microRNAs (2):
gga-mir-12220, gga-mir-1678
